microRNA set: circulatory system development (GO:0072359)
Species: Mus musculus
Database: miEAA, GO Annotations indirect mature

microRNAs (50):
- mmu-let-7b-5p
- mmu-miR-105
- mmu-miR-124-3p
- mmu-miR-129-1-3p
- mmu-miR-129-2-3p
- mmu-miR-149-5p
- mmu-miR-150-5p
- mmu-miR-15a-5p
- mmu-miR-19b-3p
- mmu-miR-24-3p
- mmu-miR-291a-3p
- mmu-miR-294-3p
- mmu-miR-295-3p
- mmu-miR-297b-3p
- mmu-miR-301b-3p
- mmu-miR-302a-3p
- mmu-miR-302b-3p
- mmu-miR-302d-3p
- mmu-miR-3064-5p
- mmu-miR-3076-3p
- mmu-miR-3085-3p
- mmu-miR-3110-5p
- mmu-miR-324-3p
- mmu-miR-324-5p
- mmu-miR-33-5p
- mmu-miR-335-3p
- mmu-miR-340-5p
- mmu-miR-3470b
- mmu-miR-34b-5p
- mmu-miR-383-5p
- mmu-miR-451a
- mmu-miR-466a-3p
- mmu-miR-466d-3p
- mmu-miR-466d-5p
- mmu-miR-466e-3p
- mmu-miR-466i-5p
- mmu-miR-466k
- mmu-miR-466l-5p
- mmu-miR-466n-3p
- mmu-miR-467f
- mmu-miR-467g
- mmu-miR-5123
- mmu-miR-5125
- mmu-miR-5127
- mmu-miR-541-5p
- mmu-miR-669b-5p
- mmu-miR-669m-3p
- mmu-miR-743a-3p
- mmu-miR-743b-3p
- mmu-miR-758-3p
